Organism: Rattus norvegicus
Source: Gene Ontology annotations
Aspect: cellular component
Evidence codes: IEA electronic annotation

Genes annotated directly (2):
- Penk (proenkephalin): located in, IEA
- Dbh (dopamine beta-hydroxylase): located in, IEA

GO term: chromaffin granule lumen
The volume enclosed by the membrane of a chromaffin granule.
Identifier: GO:0034466
Parent terms: is a secretory granule lumen; part of chromaffin granule
